OGT
Homo sapiens, miEAA, NPInter mature

microRNAs (138):
hsa-miR-100-3p, hsa-miR-101-3p, hsa-miR-103a-2-5p, hsa-miR-107, hsa-miR-1183, hsa-miR-1202, hsa-miR-125a-3p, hsa-miR-126-3p, hsa-miR-1260a, hsa-miR-1260b, hsa-miR-1264, hsa-miR-1265, hsa-miR-1271-5p, hsa-miR-1297, hsa-miR-1304-5p, hsa-miR-130b-3p, hsa-miR-1323, hsa-miR-141-3p, hsa-miR-143-3p, hsa-miR-148a-3p, hsa-miR-148b-3p, hsa-miR-152-3p, hsa-miR-15a-3p, hsa-miR-15b-3p, hsa-miR-16-1-3p,
hsa-miR-181a-2-3p, hsa-miR-181a-3p, hsa-miR-181b-5p, hsa-miR-181c-3p, hsa-miR-181d-5p, hsa-miR-182-3p, hsa-miR-183-3p, hsa-miR-18a-3p, hsa-miR-1914-3p, hsa-miR-195-3p, hsa-miR-1976, hsa-miR-200a-3p, hsa-miR-200b-3p, hsa-miR-204-5p, hsa-miR-2054, hsa-miR-20a-3p, hsa-miR-211-5p, hsa-miR-2114-3p, hsa-miR-2116-3p, hsa-miR-214-3p, hsa-miR-216a-3p, hsa-miR-217-5p, hsa-miR-24-2-5p, hsa-miR-26a-2-3p, hsa-miR-26b-3p,
hsa-miR-29b-1-5p, hsa-miR-29b-2-5p, hsa-miR-302b-3p, hsa-miR-302c-3p, hsa-miR-302d-3p, hsa-miR-30b-3p, hsa-miR-30c-1-3p, hsa-miR-30e-3p, hsa-miR-3143, hsa-miR-3144-3p, hsa-miR-3148, hsa-miR-3154, hsa-miR-3167, hsa-miR-3179, hsa-miR-3180-3p, hsa-miR-3192-5p, hsa-miR-32-3p, hsa-miR-3200-3p, hsa-miR-3202, hsa-miR-320a-3p, hsa-miR-320b, hsa-miR-320c, hsa-miR-320d, hsa-miR-335-3p, hsa-miR-33a-3p,
hsa-miR-33b-3p, hsa-miR-340-3p, hsa-miR-34b-3p, hsa-miR-361-3p, hsa-miR-380-3p, hsa-miR-424-3p, hsa-miR-4262, hsa-miR-4277, hsa-miR-4282, hsa-miR-4286, hsa-miR-4291, hsa-miR-4292, hsa-miR-4299, hsa-miR-452-3p, hsa-miR-483-3p, hsa-miR-486-3p, hsa-miR-488-3p, hsa-miR-491-3p, hsa-miR-493-3p, hsa-miR-495-3p, hsa-miR-497-3p, hsa-miR-501-3p, hsa-miR-502-3p, hsa-miR-509-3-5p, hsa-miR-509-3p,
hsa-miR-513a-3p, hsa-miR-520a-3p, hsa-miR-548a-3p, hsa-miR-548c-3p, hsa-miR-548d-3p, hsa-miR-548e-3p, hsa-miR-548f-3p, hsa-miR-548m, hsa-miR-548o-3p, hsa-miR-548p, hsa-miR-548x-3p, hsa-miR-549a-3p, hsa-miR-551b-3p, hsa-miR-553, hsa-miR-570-3p, hsa-miR-579-3p, hsa-miR-586, hsa-miR-590-3p, hsa-miR-593-3p, hsa-miR-603, hsa-miR-614, hsa-miR-619-3p, hsa-miR-624-3p, hsa-miR-625-3p, hsa-miR-629-3p,
hsa-miR-639, hsa-miR-641, hsa-miR-651-5p, hsa-miR-656-3p, hsa-miR-661, hsa-miR-6838-5p, hsa-miR-7-2-3p, hsa-miR-767-3p, hsa-miR-876-3p, hsa-miR-9-3p, hsa-miR-93-3p, hsa-miR-944, hsa-miR-96-3p
